Structure: T9 annulus fibrosus
Species: Mus musculus
Database: Alliance of Genome Resources curated wild-type expression
Identifier: EMAPA:19516
Parent terms: is a annulus fibrosus; part of T9 intervertebral disc
Aspect: anatomical structure

Genes expressed here (1):
- Cdh2 (cadherin 2): (TS23, RNA in situ) PMID:21267068
